Gene list: GTEx Skin 20-29 vs 70-79
Species: Homo sapiens
Database: Harmonizome dataset GTEx Tissue-Specific Aging Signatures
Description: aging signature described by "GTEx [Tissue] [Background Age] vs [Sample Age]" (Genotype Tissue Expression)
Set type: tissue sample
Association: gene-tissue sample associations by differential expression of gene across tissue samples
Measurement: gene expression by RNA-seq

Increased expression (250):
ZNF160, ZNF841, CNNM1, BTN2A2, TMEM255B, HNRNPA3P9, MICALL2, ANKRD37, PYHIN1, ARAP1-AS2, LENG8-AS1, LINC-PINT, PCDHB2, SNORA27, STAB2, SLC60A2, AGAP4, ARHGDIB, ZNF563, OLFM1, COG7, ANXA2R-AS1, ZNF442, DGLUCY, STRADA,
PCDHB3, FAM111A-DT, LOC101927245, EGFR-AS1, ACKR1, ZFP36L1, PTBP2, MUTYH, TAFAZZIN, FAM185A, SCAT2, RBM5-AS1, FLNB-AS1, ABCD4, PCYOX1L, POLM, CFAP251, DNM1, CASP10, ADAMTS14, MBOAT1, TASP1, SENP7, ZC3H6, PHF11,
CFLAR-AS1, MAN2C1, NAPB, C16orf95-DT, DNAJC17, MIR210HG, PPOX, SMCO4, ZNF586, SLC52A1, EHBP1L1, KLF6, DDB2, ARRDC3, ATP1A1-AS1, DUSP1, REC8, DIP2A, ZNF76, BTN3A1, MEI1, LRRC37A, SLC9B1, PGGHG, SLC2A1-DT,
CRIP1, ZNF525, SPICE1, ALMS1-IT1, MATN1-AS1, ZFP36L2, ERICH2-DT, LOC100996437, TOX-DT, LCAT, HLA-F-AS1, HYAL1, ZBTB25, PHB1P9, PSTPIP1, MTF2, ACAP1, MYH3, CPNE8, FBXW7, PSMB8-AS1, LOC107985433, IL15RA, ITGB2-AS1, ZNF506,
PEX7, UCKL1, ACTA2-AS1, PTP4A3, NFKBID, C12orf76, MGAT5B, ANKMY1, ZMAT1, PTGR2, SCN2A, AGAP9, NOL3, RUSC1-AS1, FAM153CP, IL1A, PHKG1, WNT3, HK2-DT, FLYWCH1, KIAA1755, RPL5P30, PPP1R3G, FAHD2A, LIF,
SAP25, KIAA1328, PIM2, ATG16L2, MORN1, ARHGEF39, B3GAT2, SRPK3, INE1, CA9, ZNF414, PAN2, LOC100418723, SFI1, LRP4-AS1, AJM1, ZNF692, PRCD, CORO7, HOXD10, PBX4, RBM5, CPT1B, CARD11, CLK3,
CCHCR1, SNORA62, FBF1, MARCHF1, LOC100130357, PRRT2, METTL17, RIMKLB, POLG2, BHLHE40-AS1, ZNF44, ZNF433, GABBR1, BAIAP3, BHLHE40, DLK2, PCDHB16, ZNF429, EGFL7, LINC02731, WDPCP, DRD4, POU2AF3, ZNF483, LOC100130691,
DHRS1, HAUS4, LOC285638, LIAS, HLA-DQB1-AS1, CCDC17, KHDC4, PLCG1, UNK, ZKSCAN2-DT, SNORA70, TTLL3, SLC2A1, MMP9, PXN-AS1, HLA-DMA, IL33, CACNB1, BEST4, PDK1, ZNF595, IGSF6, BMS1P3, NPEPL1, HOXD9,
DDX60, ANKZF1, CLDN20, GYG2P2, MUC4, CLEC1A, SNHG12, ALKBH6, ASB14, TMEM68, ADCY4, DENND3, CLIC6, KLF2, IKBKE-AS1, ATXN7L1, PIK3IP1-DT, KDM3A, ACBD4, CDK18, CYB5R2, CYP2D6, PATL2, MTMR8, IQSEC3,
MIR9-2HG, NOXRED1, FAM219A, ZCWPW2, DPP9-AS1, ZNF627, GBP4, NR5A2, SAP30-DT, TRBC2, FES, ADAMTS10, UBA7, CC2D2B, CPLX1, FAM81A, CXCR6, CCDC40, TNNI3K, TMEM50B, THBS3-AS1, ZBTB48, ELOA-AS1, ATXN3, PPP1R3E

Decreased expression (250):
RBM15B, KLHDC10, GPR107, RGP1, SPRING1, IP6K1, DNAJC5, YY1, LINC01963, ZBTB39, TIGD5, ATMIN, UNC119B, GCC1, KLF13, TBCC, ZNF518B, PSKH1, SLC39A9, MIEF1, ARHGAP35, FAM32A, HPS6, POLR3H, ZIK1,
ATXN7L3, OPA3, NDST1, AMOTL1, FAM168B, FASTKD5, TBC1D13, GSK3B, COG8, NIBAN2, SMCR8, DIRAS1, NCOA4, TXLNA, C6orf89, SNAP29, BLTP2, HERC2, SPATA2, NSD1, MTF1, FITM2, EDC3, LUZP1, NEFH,
STK16, EXOC7, SNX30, BTBD7, XYLT1, ZNF740, CLP1, EMC10, MGAT4B, CD2BP2, KIAA0232, TSPYL5, ZBED4, TFIP11, DMAC2, GOSR1, UBN1, CTDSP2, ZNF629, UNC5B, PAPPA2, NMT1, FBXW2, UBL4A, UCK1,
SAR1B, VAPB, KCTD20, FAM53C, WDR5, SRXN1, TBL1X, INTS5, RIOX1, MGAT5, IQCE, USP38, CYB561D1, MON1B, ZC3HAV1, LETM1, GTF3C4, ATXN7L3B, YKT6, ERC1, RTL6, DOLK, KTI12, HECTD1, HNRNPA0,
C8orf33, HIF1AN, SENP3, WSB2, RPL23AP79, CHST2, CLPTM1L, GRB2, SNAP47, BEND3, MLEC, RNF216, TWNK, MAPKAPK2, AMFR, LARP1, INAFM2, ATG9A, DAG1, NAA60, YTHDF1, CENPB, SEPHS2, SLC25A44, DNAJC14,
ADNP, DSTYK, ZNF48, PDPK1, ALKBH4, UBE2J2, COA7, MOCS3, USP22, GPAT4, IL17RA, HUWE1, SZRD1, POMGNT2, MBTPS1, TUSC2, EXTL3, ZBTB2, NOTCH2, MRPS17, ZNF106, SLC38A1, FAF2, RNF24, USF3,
TRUB2, ZNF689, TMEM127, SLC25A3, CSNK1D, PLAG1, EXOSC4, MMGT1, NF2, TIAM2, DDX42, ATG13, AMER1, SBNO1, WIZ, TBC1D16, ZNF426, MIR22HG, VKORC1L1, AAR2, TSPYL4, PTPA, NOC2LP1, IGF2R, RPUSD2,
COL11A1, VANGL1, RAB11FIP5, RALGAPB, TSPAN17, AREL1, ASB7, TEX261, CDC42BPB, CBX6, GDE1, ZNF229, PAFAH1B1, BTBD3, LMO4, SKI, MAD2L1BP, NOA1, MAFG, SLC31A1, UBE2I, MPRIP, AP3D1, CHD4, POLDIP3,
ATRN, ADIPOR2, PRKAR2A, ZNF547, KLHL21, SLC35C1, GJA3, TRIB3, LCOR, HIRA, S100A3, URB2, KIAA1143, REST, ARIH2, UBIAD1, AGO2, HCG11, ARG2, PCNX3, ATXN1L, SON, LRFN3, SCYL1, RETREG2,
WASF2, AP5B1, PLD3, SPIRE1, FBXL18, CRKL, ADO, RNF4, CNP, MLLT1, SEC16A, ICE1, SLC25A33, TRIP12, PDZD8, ZNF425, WDR82, TOR1B, SESN2, ZCCHC3, RIC8A, ASXL2, APC, ASB6, NKAPL
